# TG(14:1(9Z)/22:5(7Z,10Z,13Z,16Z,19Z)/20:5(5Z,8Z,11Z,14Z,17Z))

Organism: Homo sapiens
Source: Harmonizome dataset HMDB Metabolites of Enzymes
Set type: metabolite
Association: protein-metabolite associations by manual literature curation
Measurement: association by literature curation

Genes (34):
APOA1, APOA4, APOA5, APOB, APOC3, APOE, CD36, CEL, CES1, CETP, CPT1A, CPT1B, CPT2, DGAT1, DGAT2, LIPA, LIPC, LIPE, LIPF, LIPG, LPL, MGLL, MOGAT1, MOGAT2, MOGAT3,
MTTP, P4HB, PLB1, PNLIP, PNLIPRP1, PNLIPRP2, PNPLA3, PNPLA4, SLC27A1

Link: http://www.hmdb.ca/metabolites/HMDB48364
